MST1L (Homo sapiens): relations recorded in curated interaction databases

MST1L interacts with HMGA1 (IntAct/BioGRID) [PMID 30021884].